# GO0046323 glucose import

Organism: Mus musculus
Source: miEAA, miRWalk GO mature

microRNAs (6):
mmu-let-7b-5p, mmu-miR-15a-5p, mmu-miR-19b-3p, mmu-miR-24-3p, mmu-miR-301b-3p, mmu-miR-340-5p
